Mammary Ductal Carcinoma
Homo sapiens, Enrichr library DisGeNET

Set type: genes associated with a disease
Resource: https://www.disgenet.org

Genes (64):
SMARCE1, ESR1, SNAI2, ERBB2, PDPN, MKI67, SMAD4, PIWIL1, CSE1L, NUDT1, PRKAA2, IFNB1, MT2A, BUB1B, ELN, PIWIL2, CCN2, NF2, CAV2, TP53, BCL2, MGLL, RPA2, CD44, THBS2,
SOD2, BAG1, MFGE8, PTGS2, CAV1, THBS1, UBE2K, PLG, UBR5, DLC1, GATA3, PTGER1, NR5A2, ADAMTS17, SERPINB5, CDH1, TWSG1, FHIT, E2F1, UBE2S, ATF4, CLDN4, NHERF1, NOD2, VAV1,
PAEP, CTNND1, NOTCH3, PRKAA1, TAFAZZIN, DLG1, HIF1A, MMRN1, TAT, IL6, MIB1, BCAR1, PRKAB1, MAD2L1
